Organism: Homo sapiens
Source: miEAA, miRTarBase mature

microRNAs (81):
hsa-miR-103b, hsa-miR-1285-3p, hsa-miR-1323, hsa-miR-142-3p, hsa-miR-1827, hsa-miR-1909-3p, hsa-miR-1910-3p, hsa-miR-196a-3p, hsa-miR-196a-5p, hsa-miR-196b-5p, hsa-miR-200b-3p, hsa-miR-200c-3p, hsa-miR-219b-3p, hsa-miR-223-5p, hsa-miR-2278, hsa-miR-2467-3p, hsa-miR-298, hsa-miR-302f, hsa-miR-3115, hsa-miR-3187-5p, hsa-miR-3612, hsa-miR-377-5p, hsa-miR-3925-3p, hsa-miR-3929, hsa-miR-423-5p,
hsa-miR-4257, hsa-miR-4280, hsa-miR-429, hsa-miR-4432, hsa-miR-4468, hsa-miR-4478, hsa-miR-455-3p, hsa-miR-4637, hsa-miR-4649-3p, hsa-miR-4695-5p, hsa-miR-4704-3p, hsa-miR-4797-5p, hsa-miR-485-5p, hsa-miR-496, hsa-miR-499a-5p, hsa-miR-505-3p, hsa-miR-508-5p, hsa-miR-515-5p, hsa-miR-5189-5p, hsa-miR-518a-5p, hsa-miR-519e-5p, hsa-miR-527, hsa-miR-548aw, hsa-miR-548o-3p, hsa-miR-5690,
hsa-miR-5694, hsa-miR-582-3p, hsa-miR-592, hsa-miR-597-5p, hsa-miR-6086, hsa-miR-612, hsa-miR-6132, hsa-miR-629-3p, hsa-miR-6499-3p, hsa-miR-650, hsa-miR-6501-3p, hsa-miR-6511a-5p, hsa-miR-6512-3p, hsa-miR-6516-5p, hsa-miR-661, hsa-miR-665, hsa-miR-6720-5p, hsa-miR-6722-3p, hsa-miR-6746-5p, hsa-miR-6771-5p, hsa-miR-6807-5p, hsa-miR-6836-5p, hsa-miR-6840-3p, hsa-miR-6849-3p, hsa-miR-6860,
hsa-miR-6884-5p, hsa-miR-7160-5p, hsa-miR-766-3p, hsa-miR-8087, hsa-miR-877-5p, hsa-miR-939-3p

microRNA set: RTL8C
